LTA (Homo sapiens): relations recorded in MSigDB transcription factor motif sets

LTA has its expression controlled by FOXA2; FOXI1; FOXJ1; FOXJ2; HNF1A; MAFG; NFE2L1; ONECUT1; RELA; REPIN1; SP1; SPI1; STAT3; STAT5B [PMID 9541574]; TCF3; TFAP2A; ZEB1.